Organism: Homo sapiens
Source: miEAA, GO Annotations indirect mature

microRNAs (130):
- hsa-miR-17-5p
- hsa-miR-100-3p
- hsa-miR-6778-3p
- hsa-miR-513b-5p
- hsa-miR-6765-5p
- hsa-miR-21-5p
- hsa-miR-127-5p
- hsa-miR-150-5p
- hsa-miR-4662a-5p
- hsa-miR-6765-3p
- hsa-miR-544b
- hsa-miR-7108-3p
- hsa-miR-24-3p
- hsa-miR-4486
- hsa-miR-873-5p
- hsa-miR-6131
- hsa-miR-376b-3p
- hsa-miR-4452
- hsa-miR-6511a-5p
- hsa-miR-7110-3p
- hsa-miR-485-3p
- hsa-miR-4284
- hsa-miR-4680-5p
- hsa-miR-6873-3p
- hsa-miR-212-5p
- hsa-miR-4720-5p
- hsa-miR-6821-5p
- hsa-miR-1910-3p
- hsa-miR-4770
- hsa-miR-125a-3p
- hsa-miR-539-3p
- hsa-miR-513c-5p
- hsa-miR-378a-5p
- hsa-miR-142-3p
- hsa-miR-146a-5p
- hsa-miR-1256
- hsa-miR-1-3p
- hsa-miR-15a-5p
- hsa-miR-7977
- hsa-miR-6878-3p
- hsa-miR-5588-5p
- hsa-miR-4719
- hsa-miR-130b-5p
- hsa-miR-214-5p
- hsa-miR-3622a-3p
- hsa-miR-193b-3p
- hsa-miR-6514-3p
- hsa-miR-6813-3p
- hsa-miR-6838-5p
- hsa-miR-514b-5p
- hsa-miR-103b
- hsa-miR-195-5p
- hsa-miR-764
- hsa-miR-4753-3p
- hsa-miR-6744-3p
- hsa-miR-503-5p
- hsa-miR-646
- hsa-miR-4799-3p
- hsa-miR-6736-3p
- hsa-miR-4524a-5p
- hsa-miR-3622b-3p
- hsa-miR-5587-5p
- hsa-miR-6790-3p
- hsa-miR-1229-3p
- hsa-miR-193a-3p
- hsa-miR-6787-3p
- hsa-miR-335-5p
- hsa-miR-4756-3p
- hsa-miR-16-5p
- hsa-miR-7160-5p
- hsa-miR-487b-5p
- hsa-let-7g-3p
- hsa-miR-493-5p
- hsa-miR-4505
- hsa-miR-6811-3p
- hsa-miR-424-5p
- hsa-miR-15b-5p
- hsa-miR-1281
- hsa-let-7c-3p
- hsa-miR-4716-5p
- hsa-miR-103a-3p
- hsa-miR-3197
- hsa-miR-6821-3p
- hsa-miR-5787
- hsa-miR-1224-3p
- hsa-miR-1-5p
- hsa-miR-92a-3p
- hsa-miR-183-3p
- hsa-miR-4310
- hsa-miR-585-3p
- hsa-miR-7158-3p
- hsa-miR-1268b
- hsa-miR-892b
- hsa-miR-124-3p
- hsa-miR-3714
- hsa-miR-1304-3p
- hsa-miR-4772-3p
- hsa-miR-200b-5p
- hsa-miR-3156-5p
- hsa-miR-186-3p
- hsa-miR-143-3p
- hsa-miR-640
- hsa-miR-6793-3p
- hsa-miR-6890-3p
- hsa-miR-497-5p
- hsa-miR-6817-3p
- hsa-miR-203b-3p
- hsa-let-7a-2-3p
- hsa-miR-4635
- hsa-miR-6088
- hsa-miR-9-5p
- hsa-miR-3663-5p
- hsa-miR-1206
- hsa-miR-383-3p
- hsa-miR-7157-5p
- hsa-miR-1268a
- hsa-miR-376a-3p
- hsa-miR-107
- hsa-miR-4649-3p
- hsa-miR-6853-3p
- hsa-miR-6847-3p
- hsa-miR-4757-5p
- hsa-miR-6806-3p
- hsa-miR-7162-3p
- hsa-miR-6792-5p
- hsa-miR-548an
- hsa-miR-3934-5p
- hsa-miR-4695-3p
- hsa-miR-3928-5p
- hsa-miR-4524b-5p

microRNA set: photoreceptor outer segment membrane (GO:0042622)
